Organism: Homo sapiens
Source: Probes & Drugs

Targets (11):
- HDAC8 (histone deacetylase 8): cellular pActivity 5.52
- HDAC5 (histone deacetylase 5): biochemical pActivity 6.96
- HDAC10 (histone deacetylase 10): cellular pActivity 5.52
- HDAC1 (histone deacetylase 1): cellular pActivity 5.52
- HDAC7 (histone deacetylase 7): biochemical pActivity 7.3
- HDAC6 (histone deacetylase 6): cellular pActivity 5.52
- HDAC4 (histone deacetylase 4): biochemical pActivity 6.6
- HDAC11 (histone deacetylase 11): cellular pActivity 5.52
- HDAC9 (histone deacetylase 9): cellular pActivity 5.52
- HDAC2 (histone deacetylase 2): cellular pActivity 5.52
- HDAC3 (histone deacetylase 3): cellular pActivity 5.52

Compound: N-hydroxy-9H-xanthene-9-carboxamide
